Organism: Homo sapiens
Source: GenCC gene-disease validity submissions

Genes (1):
- ARSB (arylsulfatase B): definitive (autosomal recessive, ClinGen) PMID:1301949 PMID:8910299; strong (autosomal recessive, Genomics England PanelApp); definitive (autosomal recessive, Illumina) PMID:1550123 PMID:1718978; strong (autosomal recessive, Labcorp Genetics (formerly Invitae)) PMID:1718978 PMID:17458871; 3 more

Disease: mucopolysaccharidosis type 6
Identifier: MONDO:0009661
